Organism: Homo sapiens
Source: Harmonizome dataset TargetScan Predicted Nonconserved microRNA Targets
Set type: microRNA
Association: target gene-microRNA associations predicted using nonconserved miRNA seed sequences
Measurement: association by computational motif search

Genes (317):
IL11, TGM2, EVPL, SCN8A, HSP90B1, INTS9, SCML4, C6orf136, TMED2, CCDC30, POLQ, CPB1, SEC14L1, GPC4, C5orf15, SH2D2A, SELENOT, WBP1L, DPY19L4, RASGEF1B, PPEF1, EVA1C, DIO2, MACF1, SFXN3,
GPR155, MAP7D2, LARP4, DACT1, PRDM16, UTRN, PGCKA1, RFC3, GABRG2, ITLN1, GPR6, PADI4, USP13, ADGRF5, SPACA7, RAP1GAP2, TMEM139, RPGR, ZNF875, PBXIP1, NEK5, SKP1, WNK4, GALNT10, ADSS1,
HMCN1, PPTC7, LCE3C, EYS, TRAK2, DCTN4, ABAT, OSBP, H4C15, H4C14, KRTAP17-1, KCNJ6, LMBR1L, TAF1L, XKR8, F8, NOL3, ZNF862, MYO19, SOX2, MTAP, SYNCRIP, ELF2, ZNF280D, ESRP2,
PSMD14, FAM199X, FGF23, ENO2, OGN, SERPINF2, GNPNAT1, NECTIN2, ZNF154, HMGN5, NSFL1C, LYNX1, HSPA5, KIF20B, GPR180, PAQR3, SNX21, LCE1A, GPRASP1, IKZF1, LMCD1, C8orf82, CELSR3, CDK18, ZNF169,
UBA7, PAQR9, KDM8, ADAM12, GTF3C5, FANK1, C10orf71, ZNF708, CD55, SEL1L, SACK1F, LYRM7, ZMYND11, SOD2, HPCAL1, HEATR1, FARSB, GNPDA1, ANKFY1, TSTD2, PAPOLG, CDK2, MAP7D3, EPHX2, REPIN1,
INTS3, TMEM182, ITGB1BP1, TTC17, FOXE3, APLNR, HMGCS2, BAHD1, SAP30BP, IL20RA, KRT74, HLF, GOLGA7, CLLU1, DDIT4L, TRAF5, BKGD, GPX6, ASPH, RGCC, DDX52, ITIH6, THPO, ANKLE2, TUBGCP5,
SUMO1, STIM1, TTLL11, ODF2L, ZNF407, LCN10, CLDN10, DCUN1D1, ZNF148, TCHP, NNT, LIFR, PCDH18, ZNF232, ARHGEF11, XAF1, CYP4V2, C2orf68, ZNF526, CARINH, GEMIN7, AHCYL1, ANKRD28, UCHL5, RCN1,
MAPDA, AQP7, TROAP, KLF8, ECHDC1, HNMT, SLC39A2, SLC39A4, DENND2C, TEK, CLDN18, FBXO45, IQCH, ZDHHC9, GALNT12, MED14, CDC73, FCGR2B, LIF, RNASE2, STX3, EZR, USP29, SPTLC1, SAXO6,
WFDC13, CYSLTR2, SLC25A23, CHRDL1, RNGTT, AMT, SLAMF6, CD47, IFT46, MLPH, SCD5, GTF3C2, ASF1B, FAM153B, RFFL, KRI1, VPS39, LINC02902, TTPAL, SUSD6, CNOT4, ERCC8, TSHZ3, CYREN, ATP2B1,
CFLAR, VWA2, ADM2, CRACD, ATG5, ACSL5, PROP1, TAF9B, PAG1, F13A1, WEE2, ETS1, ABLIM2, WDR36, TBK1, KDM1A, TAFA2, ZFP1, MYOM3, CYTIP, KPTN, P2RX5, SHISA9, KCNJ1, AGER,
SEPTIN4, LAMC2, DNAJC5G, CYP19A1, PEPD, CNGA2, DDX18, TMEM231, PDCD1LG2, CPN2, LILRA6, HCP5, CEACAM7, COPZ2, RNF152, BOK, RNASE3, EBLN2, KBTBD4, IFNG, IKBKE, UPK1A, INO80C, TNFRSF11B, CCNB1IP1,
IL2, MID1, UBQLNL, ZNF146, SUMF1, MMP1, CBX7, AMPD2, SURF6, SNAP23, PLGLB1, PATE4, GAS7, PLGLB2, PRMT2, S100A7A, IDH3G, ECHDC2, MAPK14, TUBB, ZNF22-AS1, GPR173, GAB3, TFAP2E, ZNF215,
TRPM6, MFSD12, FOSB, TRIM68, SPSB1, SMAP2, COL9A3, RSRC1, GPR82, GPX1, LIMCH1, SAMD9L, UNC119, ROCK2, ENKUR, ASGR2, NR1I2

Set: hsa-miR-769-3p
Link: http://www.targetscan.org/cgi-bin/targetscan/vert_70/targetscan.cgi?mirg=hsa-miR-769-3p
